Disease: posterior polymorphous corneal dystrophy 1
Species: Rattus norvegicus
Database: Alliance of Genome Resources disease annotations
Description: A posterior polymorphous corneal dystrophy that has material basis in autosomal dominant inheritance of mutation in the OVOL2 gene on chromosome 20p11.23.
Identifier: DOID:0110855
Synonyms: CHED1; corneal endothelial dystrophy 1; corneal endothelial dystrophy 1, autosomal dominant; hereditary polymorphous posterior corneal dystrophy; Maumenee corneal dystrophy; OVOL2-related condition
Parent terms: is a autosomal dominant disease; is a posterior polymorphous corneal dystrophy
Evidence codes: IEA electronic annotation

Associated genes (2):
- Ovol2 (ovo-like zinc finger 2): implicated via orthology, IEA based on OVOL2 (Hsa)
- Vsx1 (visual system homeobox 1): implicated via orthology, IEA based on VSX1 (Hsa)
